Rela (Rela proto-oncogene, NFKB subunit)
Mus musculus, TFLink, small-scale evidence

Targets (152):
- -: inferred by curator [TRED]; PMID 17202159
- Afp: chromatin immunoprecipitation assay, inferred by curator [GTRD, TRED]; PMID 27924024, 17202159
- Agt: inferred by curator [TRRUST]; PMID 29087512, 19193728
- Akt1: chromatin immunoprecipitation assay, inferred by curator [GTRD, TRED, TRRUST]; PMID 14580677, 17202159, 29087512, 27924024
- Apoe: chromatin immunoprecipitation assay, inferred by curator [GTRD, TRRUST]; PMID 18467438, 29087512, 27924024
- Atp12a: inferred by curator [TRED, TRRUST]; PMID 12372765, 17202159, 29087512
- Bcl2: chromatin immunoprecipitation assay, inferred by curator [GTRD, TRRUST]; PMID 21813505, 29087512, 27924024, 23578476
- Bcl2a1a: inferred by curator [TRRUST]; PMID 11880364, 29087512, 19343319
- Bcl2a1d: chromatin immunoprecipitation assay, inferred by curator [GTRD, TRRUST]; PMID 11880364, 29087512, 27924024, 19343319; inferred by curator [TRRUST]; PMID 11880364, 29087512, 19343319
- Bcl2l1: chromatin immunoprecipitation assay, inferred by curator [GTRD, TRRUST]; PMID 10585435, 29087512, 27924024
- Bik: inferred by curator [TRED]; PMID 17202159
- Birc3 (baculoviral IAP repeat-containing 3): inferred by curator [TRED, TRRUST]; PMID 11880364, 17202159, 29087512, 19343319
- Blk: inferred by curator [TRED]; PMID 17202159
- Bmp2: chromatin immunoprecipitation assay, inferred by curator [GTRD, TRRUST]; PMID 16835229, 29087512, 27924024
- Cacna1c: chromatin immunoprecipitation assay, inferred by curator [GTRD, TRRUST]; PMID 21373807, 29087512, 27924024
- Casp8: chromatin immunoprecipitation assay, inferred by curator [GTRD, TRED]; PMID 27924024, 17202159
- Ccl12: chromatin immunoprecipitation assay, inferred by curator [GTRD, TRRUST]; PMID 16730843, 27924024, 17452470, 29087512, 12218154
- Ccl2: chromatin immunoprecipitation assay, inferred by curator [GTRD, TRED, TRRUST]; PMID 12682245, 16166627, 27924024, 17202159, 29087512, 22189654
- Ccl20: chromatin immunoprecipitation assay, inferred by curator [GTRD, TRRUST]; PMID 29087512, 22240809, 27924024
- Ccl5: chromatin immunoprecipitation assay, inferred by curator [GTRD, TRRUST]; PMID 18525004, 29087512, 27924024, 10926836
- Ccnd1: chromatin immunoprecipitation assay, inferred by curator [GTRD, TRRUST]; PMID 10409765, 23037503, 10464245, 27924024, 15755876, 29087512
- Cd38: chromatin immunoprecipitation assay, inferred by curator [GTRD, TRRUST]; PMID 18384744, 29087512, 27924024
- Cd40: chromatin immunoprecipitation assay, inferred by curator [GTRD, TRRUST]; PMID 29087512, 27924024, 11544320
- Cd80: chromatin immunoprecipitation assay, inferred by curator [GTRD, TRRUST]; PMID 29087512, 27924024, 11359799, 11544320
- Cd86: chromatin immunoprecipitation assay, inferred by curator [GTRD, TRRUST]; PMID 29087512, 27924024, 11544320
- Cdk9: chromatin immunoprecipitation assay, inferred by curator [GTRD, TRRUST]; PMID 27924024, 29087512, 19103749
- Cdkn1b: chromatin immunoprecipitation assay, inferred by curator [GTRD, TRRUST]; PMID 27924024, 29087512, 17546045
- Cdkn2a: chromatin immunoprecipitation assay, inferred by curator [GTRD, TRRUST]; PMID 27924024, 29087512, 17546045
- Cdx2: inferred by curator [TRRUST]; PMID 12360479, 29087512
- Cflar: chromatin immunoprecipitation assay, inferred by curator [GTRD, TRRUST]; PMID 29087512, 27924024, 19343319
- Chat: chromatin immunoprecipitation assay, inferred by curator [GTRD, TRED]; PMID 27924024, 17202159
- Cldn5: inferred by curator [TRRUST]; PMID 22138107, 29087512
- Col1a1: chromatin immunoprecipitation assay, inferred by curator [GTRD, TRRUST]; PMID 29087512, 10541434, 27924024
- Csf1: chromatin immunoprecipitation assay, inferred by curator [GTRD, TRRUST]; PMID 18566389, 29087512, 27924024
- Cxadr: inferred by curator [TRRUST]; PMID 24478392, 29087512
- Cxcl1: chromatin immunoprecipitation assay, inferred by curator [GTRD, TRED]; PMID 27924024, 17202159
- Cxcl10: chromatin immunoprecipitation assay, inferred by curator [GTRD, TRED, TRRUST]; PMID 19929594, 17202159, 29087512, 27924024
- Cxcl11: inferred by curator [TRRUST]; PMID 17202361, 29087512
- Cxcl15: inferred by curator [TRRUST]; PMID 22848596, 29087512, 19343203, 12218154
- Cxcl2: chromatin immunoprecipitation assay, inferred by curator [GTRD, TRED]; PMID 27924024, 17202159
- Cxcl9: chromatin immunoprecipitation assay, inferred by curator [GTRD, TRED]; PMID 27924024, 17202159
- Cxcr4: inferred by curator [TRRUST]; PMID 29087512, 25034231
- Cyp11a1: inferred by curator [TRRUST]; PMID 24570488, 29087512
- Dcst1: chromatin immunoprecipitation assay, inferred by curator [GTRD, TRRUST]; PMID 20515776, 29087512, 27924024
- Dcst2: inferred by curator [TRRUST]; PMID 20515776, 29087512
- Dmp1: inferred by curator [TRRUST]; PMID 21062982, 29087512, 17546045
- Dmtf1: chromatin immunoprecipitation assay, inferred by curator [GTRD, TRRUST]; PMID 27924024, 21062982, 29087512, 17546045
- Dnmt1: chromatin immunoprecipitation assay, inferred by curator [GTRD, TRRUST]; PMID 29087512, 27924024, 23457487
- Duox2: inferred by curator [TRRUST]; chromatin immunoprecipitation assay, inferred by curator [GTRD, TRRUST]; PMID 29087512, 23296709, 27924024
- Ebi3: chromatin immunoprecipitation assay, inferred by curator [GTRD, TRED, TRRUST]; PMID 17202159, 27924024, 29087512, 15728491
- Ep300: chromatin immunoprecipitation assay, inferred by curator [GTRD, TRED]; PMID 27924024, 17202159
- Epas1 (endothelial PAS domain protein 1): chromatin immunoprecipitation assay, inferred by curator [GTRD, TRRUST]; PMID 29087512, 20495570, 27924024
- F3 (coagulation factor III, tissue factor): inferred by curator [TRED]; PMID 17202159
- Fas: chromatin immunoprecipitation assay, inferred by curator [GTRD, TRED, TRRUST]; PMID 17202159, 27924024, 29087512, 19628709
- Fasl (Fas ligand): chromatin immunoprecipitation assay, inferred by curator [GTRD, TRED, TRRUST]; PMID 17202159, 15215233, 29087512, 27924024
- Fn1: chromatin immunoprecipitation assay, inferred by curator [GTRD, TRRUST]; PMID 27924024, 29087512, 22223884
- Fos: chromatin immunoprecipitation assay, inferred by curator [GTRD, TRRUST]; PMID 29087512, 27924024, 24386331
- Fth1: chromatin immunoprecipitation assay, inferred by curator [GTRD, TRRUST]; PMID 27924024, 29087512, 19258503
- Gabre (gamma-aminobutyric acid (GABA) A receptor, subunit epsilon): inferred by curator [TRRUST]; PMID 29087512, 23474441; inferred by curator [TRRUST]; PMID 29087512, 23474441
- Gadd45b: chromatin immunoprecipitation assay, inferred by curator [GTRD, TRED]; PMID 27924024, 17202159
- Gli1: chromatin immunoprecipitation assay, inferred by curator [GTRD, TRRUST]; PMID 29087512, 27924024, 25252859
- Hes1: chromatin immunoprecipitation assay, inferred by curator [GTRD, TRRUST]; PMID 20515776, 11884528, 29087512, 27924024
- Hgf: chromatin immunoprecipitation assay, inferred by curator [GTRD, TRRUST]; PMID 24569592, 29087512, 27924024
- Hsd11b2 (hydroxysteroid 11-beta dehydrogenase 2): chromatin immunoprecipitation assay, inferred by curator [GTRD, TRRUST]; PMID 15659537, 29087512, 27924024
- Icam1: chromatin immunoprecipitation assay, inferred by curator [GTRD, TRRUST]; PMID 19270718, 29087512, 27924024, 20823682
- Ifnb1: chromatin immunoprecipitation assay, inferred by curator [GTRD, TRED, TRRUST]; PMID 17202159, 29087512, 27924024, 9446577
- Ifng: chromatin immunoprecipitation assay, inferred by curator [GTRD, TRRUST]; PMID 12842891, 29087512, 27924024
- Igf2bp2: chromatin immunoprecipitation assay, inferred by curator [GTRD, TRRUST]; PMID 17426251, 29087512, 27924024
- Igk (immunoglobulin kappa chain complex): inferred by curator [TRRUST]; PMID 29087512, 19710460; inferred by curator [TRRUST]; PMID 29087512, 19710460
- Igkv10-96: inferred by curator [TRRUST]; PMID 29087512, 19710460
- Il10: chromatin immunoprecipitation assay, inferred by curator [GTRD, TRRUST]; PMID 22070873, 29087512, 27924024
- Il12b: chromatin immunoprecipitation assay, inferred by curator [GTRD, TRED, TRRUST]; PMID 19624579, 11058167, 27924024, 17202159, 29087512, 7565674 and 1 more
- Il2: chromatin immunoprecipitation assay, inferred by curator [GTRD, TRED, TRRUST]; PMID 8577772, 15585831, 27924024, 17202159, 29087512, 23578476
- Il23a (interleukin 23, alpha subunit p19): chromatin immunoprecipitation assay, inferred by curator [GTRD, TRRUST]; PMID 19624579, 18375954, 17982049, 27924024, 29087512
- Il2ra (interleukin 2 receptor, alpha chain): chromatin immunoprecipitation assay, inferred by curator [GTRD, TRED]; PMID 27924024, 17202159
- Il4: chromatin immunoprecipitation assay, inferred by curator [GTRD, TRRUST]; PMID 25037220, 29087512, 27924024
- Il6: chromatin immunoprecipitation assay, inferred by curator [GTRD, TRED, TRRUST]; PMID 18996370, 11564778, 16166627, 27924024, 20351184, 17202159 and 2 more
- Il9 (interleukin 9): inferred by curator [TRRUST]; PMID 29087512, 22427656
- Irf4 (interferon regulatory factor 4): chromatin immunoprecipitation assay, inferred by curator [GTRD, TRRUST]; PMID 16272311, 29087512, 27924024
- Itch: chromatin immunoprecipitation assay, inferred by curator [GTRD, TRRUST]; PMID 23782702, 29087512, 27924024
- Kdm2a: inferred by curator [TRRUST]; PMID 20080798, 29087512
- Klf5: chromatin immunoprecipitation assay, inferred by curator [GTRD, TRRUST]; PMID 16102021, 29087512, 27924024
- Klrb1c: inferred by curator [TRRUST]; PMID 19003818, 29087512
- Ltc4s: chromatin immunoprecipitation assay, inferred by curator [GTRD, TRRUST]; PMID 29087512, 16980379, 27924024
- Map3k8: chromatin immunoprecipitation assay, inferred by curator [GTRD, TRRUST]; PMID 27924024, 29087512, 24488495
- Met: inferred by curator [TRRUST]; PMID 29087512, 19530226
- Mgmt: chromatin immunoprecipitation assay, inferred by curator [GTRD, TRRUST]; PMID 25460932, 29087512, 27924024
- Mmp14: chromatin immunoprecipitation assay, inferred by curator [GTRD, TRRUST]; PMID 29087512, 27924024, 21627988
- Mmp3: inferred by curator [TRRUST]; PMID 29087512, 20360864
- Mmp9: chromatin immunoprecipitation assay, inferred by curator [GTRD, TRRUST]; PMID 20515776, 21502320, 24894401, 23161884, 27924024, 29087512
- Myc: chromatin immunoprecipitation assay, inferred by curator [GTRD, TRED, TRRUST]; PMID 12471115, 27924024, 8289784, 17202159, 29087512
- Nanos2: inferred by curator [TRRUST]; PMID 25858541, 24204674, 12946432, 11460313, 15033982, 7537042 and 5 more
- Nfe2l1: chromatin immunoprecipitation assay, inferred by curator [GTRD, TRRUST]; PMID 20587593, 29087512, 27924024
- Nfkb1: chromatin immunoprecipitation assay, inferred by curator [GTRD, TRRUST]; PMID 27924024, 1740105, 15755876, 29087512, 18772349
- Nfkbia: chromatin immunoprecipitation assay, inferred by curator [GTRD, TRED]; PMID 27924024, 17202159
- Ngb: inferred by curator [TRRUST]; PMID 29087512, 22239089
- Nol3: chromatin immunoprecipitation assay, inferred by curator [GTRD, TRED]; PMID 27924024, 17202159
- Nos2: chromatin immunoprecipitation assay, inferred by curator [GTRD, TRED, TRRUST]; PMID 25858541, 24204674, 7537042, 11460313, 15033982, 12946432 and 7 more
- Nr4a3: chromatin immunoprecipitation assay, inferred by curator [GTRD, TRRUST]; PMID 29087512, 19843184, 27924024
- Nrf1: chromatin immunoprecipitation assay, inferred by curator [GTRD, TRRUST]; PMID 20587593, 29087512, 27924024
- Or1x2: inferred by curator [TRED]; PMID 17202159
- Pcna: chromatin immunoprecipitation assay, inferred by curator [GTRD, TRED]; PMID 27924024, 17202159
- Pdk4: chromatin immunoprecipitation assay, inferred by curator [GTRD, TRRUST]; PMID 21625432, 29087512, 27924024
- Pecam1: chromatin immunoprecipitation assay, inferred by curator [GTRD, TRRUST]; PMID 29087512, 10640752, 27924024
- Pgf: chromatin immunoprecipitation assay, inferred by curator [GTRD, TRRUST]; PMID 29087512, 21264946, 27924024
- Pglyrp1: chromatin immunoprecipitation assay, inferred by curator [GTRD, TRRUST]; PMID 29087512, 27924024, 18035491
- Phex: inferred by curator [TRRUST]; PMID 29087512, 20817730
- Ppara: chromatin immunoprecipitation assay, inferred by curator [GTRD, TRED, TRRUST]; PMID 17202159, 29087512, 27924024, 20054868
- Ppm1d: chromatin immunoprecipitation assay, inferred by curator [GTRD, TRRUST]; PMID 20007970, 29087512, 27924024
- Psme2: chromatin immunoprecipitation assay, inferred by curator [GTRD, TRRUST]; PMID 15944286, 29087512, 27924024
- Ptafr: chromatin immunoprecipitation assay, inferred by curator [GTRD, TRRUST]; PMID 29087512, 27924024, 24612488
- Pten: chromatin immunoprecipitation assay, inferred by curator [GTRD, TRRUST]; PMID 29087512, 14729949, 27924024
- Ptgs2: chromatin immunoprecipitation assay, inferred by curator [GTRD, TRRUST]; PMID 21149600, 29087512, 27924024, 20108167
- Ptpn1: chromatin immunoprecipitation assay, inferred by curator [GTRD, TRRUST]; PMID 29087512, 27924024, 18281274
- Reg3b (regenerating islet-derived 3 beta): inferred by curator [TRRUST]; PMID 17525802, 29087512
- Rel: chromatin immunoprecipitation assay, inferred by curator [GTRD, TRED]; PMID 27924024, 17202159
- Relb: chromatin immunoprecipitation assay, inferred by curator [GTRD, TRED]; PMID 27924024, 17202159
- Ripk2: chromatin immunoprecipitation assay, inferred by curator [GTRD, TRRUST]; PMID 19693652, 29087512, 27924024
- Rorc: chromatin immunoprecipitation assay, inferred by curator [GTRD, TRRUST]; PMID 22006976, 29087512, 27924024
- Selenop (selenoprotein P): chromatin immunoprecipitation assay, inferred by curator [GTRD, TRRUST]; PMID 29087512, 9545354, 27924024
- Selp (selectin, platelet): chromatin immunoprecipitation assay, inferred by curator [GTRD, TRRUST]; PMID 29087512, 9545354, 27924024
- Serpine2: chromatin immunoprecipitation assay, inferred by curator [GTRD, TRRUST]; PMID 16697375, 29087512, 27924024
- Sh2d3c: chromatin immunoprecipitation assay, inferred by curator [GTRD, TRED]; PMID 27924024, 17202159
- Shh: inferred by curator [TRRUST]; PMID 29087512, 18772349
- Slc1a2: chromatin immunoprecipitation assay, inferred by curator [GTRD, TRRUST]; PMID 29087512, 27924024, 21697367
- Slc2a4: chromatin immunoprecipitation assay, inferred by curator [GTRD, TRRUST]; PMID 23462193, 29087512, 27924024
- Sltm: chromatin immunoprecipitation assay, inferred by curator [GTRD, TRRUST]; PMID 29087512, 27924024, 19530226
- Smad7: chromatin immunoprecipitation assay, inferred by curator [GTRD, TRED]; PMID 27924024, 17202159
- Sod2: chromatin immunoprecipitation assay, inferred by curator [GTRD, TRRUST]; PMID 11880364, 29087512, 10760955, 27924024
- Sox9: inferred by curator [TRRUST]; PMID 19254740, 29087512
- Stim1: chromatin immunoprecipitation assay, inferred by curator [GTRD, TRRUST]; PMID 29087512, 25016017, 27924024
- Stk39: chromatin immunoprecipitation assay, inferred by curator [GTRD, TRRUST]; PMID 29087512, 27924024, 18787102
- Tec: inferred by curator [TRRUST]; PMID 29087512, 19843184
- Tert: chromatin immunoprecipitation assay, inferred by curator [GTRD, TRED]; PMID 27924024, 17202159
- Tlr2: inferred by curator [TRRUST]; PMID 29087512, 11739511
- Tnf: chromatin immunoprecipitation assay, inferred by curator [GTRD, TRED, TRRUST]; PMID 15465827, 26004152, 17570221, 8622636, 10754326, 11739517 and 6 more
- Tnfaip3: chromatin immunoprecipitation assay, inferred by curator [GTRD, TRRUST]; PMID 11880364, 29087512, 27924024, 19343319
- Tnfrsf10b (tumor necrosis factor receptor superfamily, member 10b): chromatin immunoprecipitation assay, inferred by curator [GTRD, TRED]; PMID 27924024, 17202159
- Tnfrsf4: inferred by curator [TRRUST]; PMID 17641042, 29087512
- Tnfsf13b: chromatin immunoprecipitation assay, inferred by curator [GTRD, TRRUST]; PMID 17869641, 29087512, 27924024
- Tnfsf15 (tumor necrosis factor (ligand) superfamily, member 15): inferred by curator [TRED]; PMID 17202159
- Trgc1: inferred by curator [TRRUST]; PMID 29087512, 8756615
- Trim63: inferred by curator [TRRUST]; PMID 24064732, 29087512
- Trp53: chromatin immunoprecipitation assay, inferred by curator [GTRD, TRRUST]; PMID 10348347, 27924024, 17898080, 29087512, 15155458
- Trp63: inferred by curator [TRRUST]; PMID 29087512, 24127607
- Trp73: chromatin immunoprecipitation assay, inferred by curator [GTRD, TRRUST]; PMID 16953234, 29087512, 27924024
- Twist1: inferred by curator [TRRUST]; PMID 25368381, 29087512, 22253230
- Upp1 (uridine phosphorylase 1): chromatin immunoprecipitation assay, inferred by curator [GTRD, TRRUST]; PMID 29087512, 20544543, 27924024
- Vcam1: chromatin immunoprecipitation assay, inferred by curator [GTRD, TRRUST]; PMID 27924024, 29087512, 20966071
- Wt1: inferred by curator [TRED]; PMID 17202159; inferred by curator [TRRUST]; PMID 11243407, 29087512, 9572484
- Xiap: chromatin immunoprecipitation assay, inferred by curator [GTRD, TRRUST]; PMID 16157589, 29087512, 27924024, 18761050
- Yy1 (YY1 transcription factor): chromatin immunoprecipitation assay, inferred by curator [GTRD, TRRUST]; PMID 17438126, 29087512, 27924024
